structural constituent of chromatin
Candida albicans SC5314, Gene Ontology annotations

The action of a molecule that contributes to the structural integrity of chromatin.

Identifier: GO:0030527
Parent terms: is a structural molecule activity
Aspect: molecular function
Evidence codes: IBA biological aspect of ancestor; IEA electronic annotation

Genes annotated directly (3):
- HHF22 (histone): enables, IEA
- HHO1 (histone): enables, IEA
- HHT2 (histone): enables, IEA

Genes annotated directly: enables, IEA; IBA (9):
- HTB1 (histone H2B)
- HTA2 (histone H2A)
- HHF1 (histone)
- HHT21 (Hht21p)
- HTA3 (histone H2AZ)
- CSE4 (centromeric DNA-binding histone H3-like protein)
- CAALFM_C104180WA (uncharacterized protein)
- HTA1 (Hta1p)
- HHT1 (Hht1p)
